# Compound 56

Organism: Homo sapiens
Source: Probes & Drugs

Targets (4):
- EGFR (epidermal growth factor receptor): inhibitor; biochemical pActivity 11.22; cellular pActivity 8.49
- ERBB2 (erb-b2 receptor tyrosine kinase 2): cellular pActivity 6.67
- ERBB4 (erb-b2 receptor tyrosine kinase 4): cellular pActivity 7.3
- FBP1 (fructose-bisphosphatase 1): biochemical pActivity 5.77
